GSK3B (glycogen synthase kinase 3 beta)
Homo sapiens, PTMsigDB

Category: kinase substrate sites curated by PhosphoSitePlus

Substrates and sites (173):
- ACBD5: S269
- ADD2: S693; S613
- AHR: S723; S440; T697; S727; S444; S436; S689; T731; S693
- AKAP11: T1136; T1140
- APBB1: T579
- APC (APC regulator of Wnt signaling pathway): S1501; S1503
- AREL1: T783
- ATXN3: S256
- BAX: S163
- BCAM: S596
- BCL2L1: S62
- BCL2L12: S156
- BCLAF1: S531
- BLM: T171
- BMAL1 (basic helix-loop-helix ARNT like 1): T21; S17
- BORA: S278; S274
- CABYR: T151; S155
- CAP1: S310; S308
- CCND1: T286
- CCND2: T280
- CCND3: T283
- CCNE1: S73; T395; T77
- CD274: S184; T180
- CDC25A: S76
- CDKN1A: S114; T57
- CDX2: S283
- CEACAM1 (CEA cell adhesion molecule 1): S508
- CEBPB: S223
- CEBPD: T171; S167
- CIITA: S373
- CLASP2: S507; S499; S537; S533; S503
- CLOCK: S427
- CREB1 (cAMP responsive element binding protein 1): S115
- CTNNB1: S37; S33; T41
- CTPS1: S571
- DCX (doublecortin): S327
- DES: S32; S28
- DNM1L: S40; S44; S616; S693
- DPYSL2: T509; T514; S518
- DPYSL3: T514; T509; S518
- DPYSL5: T516
- DROSHA: S302; S300
- DSP: S2845; S2849
- E2F1: T433; S403
- EGLN2: S401; T405
- EIF4EBP1: S65; T70; T37; T46
- EIF6: S235; S243; T231; S239
- ENDOG: S288; T128
- ERG: T180
- ESR1: S104; S102; S118; S106
- ETS1: S269; T265
- EZH2: S363; T367
- FANCL: T178
- FBXL2: T404
- FBXL20: T417; S251; S255; S139; S425; S143; S421
- FBXO4: S12
- FCAR: S284
- FOXL2: S33
- FOXM1: S474
- FOXP3: S270; S274
- FRAT1: S188
- GATA6: S37
- GCM1: S322
- GFI1: S94; S98
- GLE1: S99; T102; S93; S92; S88
- GRB14 (growth factor receptor bound protein 14): S362; S358; S370; S423; S419; S366
- GSK3B: Y216
- GYS1: S641; S653; S645
- H1-5: T11
- HDAC4: S302; S298
- HNRNPD: S83
- HRAS (HRas proto-oncogene, GTPase): T144; T148; S183
- HSF1: S303
- HSP90AA1: S726; T725
- HSP90AB1: S718
- IKBKG: S43; S8; S31; S17
- IKZF3: S378
- IL17RA: T780
- IRF1: S184; T180
- IRF3: T180; S123; S173
- JUN: S243; T239
- JUNB: T255; S251
- KAT5: S86; S90
- KDM1A: S683
- KLC2: S608
- KLF5: S303
- KNSTRN: T294
- LRP6 (LDL receptor related protein 6): S1490
- MACF1: S7314; S7222; S7318; S7322; S7226; S7330; S7230; S7234; S7326; S7310
- MAFA: S61; T57; S49; T53
- MAP3K11: S789; S793
- MAPRE1: S156; S155
- MAPT: T231; S199; S396; S404; S262; T153; S409; S46; S202; S400; T217; S195; S214; T50; T181; T175; T212; T205; S422; S235; S210
- MARK2: S212
- MCL1: S159; S121; T163
- MITF: S298; S405; S401; S397
- MUC1: S1227
- MYBPC3: S304; S133
- MYC: T58; S62
- MYCL: S38; S42
- MYCN: T58
- MYLK: S1776
- NACA: T2022
- NBR1: T586
- NEFH: S503
- NFE2L1: S379
- NFE2L2: S347; S344
- NFKB2: S711; S222; S707
- NIFK: S230; T234
- NR1D1: S59; S55
- NR3C1 (nuclear receptor subfamily 3 group C member 1): S404
- OGT: S3; S4
- OSBP2: S762; S766; S768; S763
- P0DMV8: T636
- PGR: S390; S164
- PHLPP1: S1379; T1363; S1359; S1381
- PIAS1: S17; S13
- PICK1: S342; S415
- PKM: T328
- PPIF: S191
- PPP1R2 (protein phosphatase 1 regulatory inhibitor subunit 2): T73
- PRKAA1: T482; S486; T490
- PRKCE: S346
- PSEN1: S353; S357
- PTEN: S362; T366
- PTTG1: S184; S183
- Q9UKT6: T33
- RAB11FIP5: T276; S188
- RASSF1: S178; S175; S179
- RBM38: S195
- RCAN1: S163
- RELA: S468
- RELB: S573
- RFX1: T124; S120
- RICTOR (RPTOR independent companion of MTOR complex 2): T1695; S1235
- RPTOR: S792; S877; S859; S863; S722
- RXRA: S49; S66; S78
- SFPQ: T687
- SIGIRR: T372
- SLC6A4: S48
- SMAD1: T202
- SMAD4: T265; T273; T269
- SNAI1: S119; S100; S107; S104; S96; S115; S111
- SNAI2: S96; S104; S100; S92
- SNCA: S129
- SNCAIP: S556
- SOX9: T236
- SP1: S728; S732
- SPAG5: T978; S974; T111; T937
- SPI1: S41; S140
- SRC (SRC proto-oncogene, non-receptor tyrosine kinase): S51; S43; S493; Y419
- SREBF1: S434; T426; S430
- SRF: S224
- STAT2: S393; T385; S381
- STAT3 (signal transducer and activator of transcription 3): S727; T714
- STK38: T7; S6
- STMN3: S60
- SUFU: S342
- TCAP: S157; S161
- TNKS: T982; S991; S978; S987
- TOP2A: S1361
- TP53: S376
- TRAF6: T266
- UNG: S64; T60
- USF1: S186; T153
- USF2: T230; S155
- VDAC1: T107; S13
- VHL: S68
- WEE1: S211
- WT1: S69; S67; S63
- XIAP: T180
- ZNF281: S638
- ZNF322: S391
